MKN7
Homo sapiens, Harmonizome dataset COSMIC Cell Line Gene Mutation Profiles

A immortal human stomach-derived cell line cell that has the characteristics: c-erbB-2 expressing gastric adenocarcinoma. Differentiated type. (Cell Line Ontology, CLO_0050805)

Set type: cell line
Association: gene-cell line associations by mutation of gene in cell line
Measurement: gene mutation by data aggregation

Genes (552):
MMEL1, SYNC, SLC39A2, ATAD2, BRCA1, PGR, XKR4, MAP3K20, FRMPD2, SHROOM4, MYO3A, FZD10, POT1, VNN1, KPNA3, PRDX4, DNAH3, DNAH17, NLRC5, TAS2R31, ANAPC1, ARHGAP42, ANXA1, NLRX1, PRDM2,
MAP9, FTMT, TNS1, ACIN1, ABCB5, GTPBP2, ZNF69, MSTO1, RETREG1, UNC13B, OTOF, SFSWAP, CCDC40, C6, HSPA6, LNPEP, FGFR4, CORO2A, PKD1L2, LRRK1, ENTPD8, MARVELD3, MOXD1, AGPAT4, PRSS16,
SNTG2, OR4K17, SPHK2, CACNA1E, ABLIM1, TBC1D9B, COG4, FRG2C, VWDE, CHML, PDS5B, HOOK3, MRPL38, TK1, PCDHA8, SEC14L3, MAF1, ABCB8, BMP10, SERPINA3, AK9, CDC50A, MARF1, SERPINF2, TSHZ3,
AADACL3, EBNA1BP2, MYO18B, KPRP, MED13L, ABI3BP, SMARCA2, MCM10, ANKRD36C, RELN, STAP1, PLEKHH1, GLRA1, USP34, NCOA1, GRIN1, PATJ, SALL4, GSPT1, BIRC2, GNE, SACS, P2RX6, MYO3B, C3,
CIT, ZNF41, TAF7, SLC25A47, SRPRB, CCDC90B, DKKL1, MACF1, TG, OR52I1, GPR18, ADAMTSL2, TNFRSF13B, POTEH, PKN3, FAM25A, OR52B4, ABI1, ZNF592, SEMA5A, DCST2, OCM2, SPART, NFYC, GARRE1,
OR56B4, DST, CEP104, EXPH5, NDUFV2, BCAT2, DCLK2, CAPN10, TNRC6C, LIPN, ADPRH, ZNF730, FAIM2, H4C11, DNAH9, GPR135, ZNF891, ITGAX, TTC16, MARK1, NIF3L1, NR0B1, MUC5B, MUC5AC, SRCAP,
PCDHGA11, USH2A, ZNF521, PABPC5, CEP250, CBFA2T3, RALBP1, RYR2, ZNF382, NCOR2, FCRL5, CLEC2B, IVD, DNAH11, GRK1, RTN4IP1, INA, MUC16, APC, ZHX2, THEMIS, CLIC6, MYF5, ACOXL, KIR2DL4,
KIF19, FNTB, CLMN, BCHE, SBF1, FAM184A, PLG, CYP4Z1, SPATA31F1, IP6K3, ADGRB3, SEH1L, TBC1D4, MCM3, PRICKLE1, SYNE1, COMP, EEF2K, OBSCN, DNAH6, PTPRD, SLITRK5, TAS2R43, PPP6R3, PTBP2,
TLR10, PRRT2, ADAMTS2, CPE, VAX2, HAUS6, ALDH5A1, KCNA5, PAK3, KIF26B, TRPC6, RARB, KIF1A, BHMT2, ASAP3, NEFH, VEPH1, LRP4, CLSTN1, NEB, NIPAL1, LIN7C, TAB1, NBR1, SEC16A,
PTGFRN, GIMAP8, ZNF500, OR10G4, ESPN, CCDC74A, PER2, WSCD2, COL11A1, KCNAB3, DRD4, CYP24A1, MFN2, TEAD1, ABCA13, TMEM200C, MRTFB, PNPLA7, GFER, PTGS2, MAVS, SSBP4, SNX7, CEL, OR52R1,
ARVCF, NXF3, PYGB, FCRL3, TOM1L1, PLOD2, ATP5PD, CLIC3, AJAP1, UBAC1, TMEFF2, THRA, LMO7, MAGEA3, ARFGEF3, DDX12P, ZNF584, TOP2A, RPS6KB2, ZNF608, STK31, MAST3, MED16, TTLL10, WDFY4,
KHDC1L, PRIM2, MIER2, PSME1, HSPA1L, SLC22A4, SH3RF1, IL21, ADGRG4, POMT1, TRRAP, NRG2, WDR75, BRWD3, FAM3B, DYRK1A, C1QTNF2, HTRA1, ASTE1, USP7, UNC45B, OR56A3, EMP2, KIR3DL1, SMAD9,
RNF213, ATP6V1H, AGAP2, FAT2, KAZN, IFNA16, CDH4, MARCHF1, SORBS3, SH3BP4, DENND2C, PHC1, TANC1, PHACTR3, PDE11A, MYEOV, MYH8, GPR50, DGAT1, LMF2, FAAH2, CARMIL2, NXPE2, SH3PXD2B, CYTH3,
FOXB2, RDM1, TXLNB, RNF216, ARID5B, ZNF410, LAMA1, NEK10, ATP5F1B, PTS, CECR2, DRD5, AKAP13, PGAP2, MPPED2, PKMYT1, APOB, CAPN5, FAM53B, TESK2, DOCK10, LAMA3, MBD6, GABBR2, DLGAP2,
MUC17, SULF2, ATP12A, NUP214, ADNP2, STXBP5L, COL19A1, TAS2R46, HSPH1, DLGAP1, KLF13, SVOPL, ASB15, SPIRE1, BAIAP2, TP53, AMPD1, NIBAN2, HS3ST2, OR8B8, STXBP1, FSIP2, PINX1, OR2T27, COL5A1,
CNPPD1, GSC2, RAB27B, AGA, HECW1, CACHD1, CAB39, ATP6V1B1, DPH6, NFE2L3, ACP3, FAT4, NRG3, EXOC7, KIF22, APCDD1L, DTNA, NKD2, KRTAP13-4, TPP2, PAK5, RETREG2, GPC3, SMPD1, CCDC78,
CABLES1, SYNJ2, BIVM, CAD, PCSK1, DMXL1, N4BP2L2, PRDM15, SLC25A2, NCOR1, TFAP2D, PDGFRB, PRMT9, CACNG3, KARS1, VPS53, HELB, ZNF292, SSX5, HACE1, BIRC6, SPAG17, OR2J2, DHX34, UBQLN3,
CHRNB1, HERC1, IZUMO1, SYNE2, CAMTA1, TLR1, CAMK4, ANGPTL5, JAKMIP1, EN1, LCT, E2F8, EPC2, ADCY10, ADNP, SLC32A1, NPHP4, ADGRF4, PFKFB2, TRMT1, ZNF264, SCNN1B, FOXP1, DOCK2, TTN,
RALGAPA2, PABPN1L, IFITM5, IGHV1OR21-1, ZNF860, IGSF1, SCN9A, PGM2L1, ASH1L, DCAF12, ABCA3, CHRNG, BTN3A3, ADGRG2, JAG2, LHX2, EFS, TOP3B, CHL1, FAT1, ROBO4, TRIM42, URB1, JCAD, PAX2,
VWA3A, DPP10, PADI3, ANKRD62, SULT2B1, NFRKB, DAB2, TH, DSP, MALT1, LRP1, BIN2, CTSA, LCAT, COL10A1, SERPINB4, BTN2A1, RREB1, PTGES2, CGNL1, ZNF484, INSYN2B, B4GALT5, NOL8, KRT9,
CNTNAP5, DOCK1, H6PD, AFDN, CDHR5, ZNF510, AKR7A3, C2CD2, ZNF224, SEMA6A, SUPT20H, UPP2, EYS, DNAI4, ESX1, LAMB4, SRR, DGKH, NYAP2, MUC2, TBC1D2B, RPGRIP1, CAMK1D, ST14, SLC36A4,
CLCA4, SERPINB6, LCORL, TBXAS1, EGFR, ADGRV1, IL21R, MED1, TRPM8, WDR20, FCGBP, NPAT, ZBTB35, RASGRF1, CCDC150, MAGEA6, INTS1, RAB33B, NLRP10, MYBPC3, HUWE1, CTCFL, NLRP4, SLC7A13, ZNF560,
MNS1, YLPM1
